midbrain development
Macaca mulatta, Gene Ontology annotations

The process whose specific outcome is the progression of the midbrain over time, from its formation to the mature structure. The midbrain is the middle division of the three primary divisions of the developing chordate brain or the corresponding part of the adult brain (in vertebrates, includes a ventral part containing the cerebral peduncles and a dorsal tectum containing the corpora quadrigemina and that surrounds the aqueduct of Sylvius connecting the third and fourth ventricles).

Identifier: GO:0030901
Synonyms: mesencephalon development
Parent terms: is a animal gross anatomical part developmental process; part of brain development
Child terms with annotated genes: cell proliferation in midbrain (3); corpora quadrigemina development (1); midbrain morphogenesis (2); midbrain dopaminergic neuron differentiation (8)
Aspect: biological process
Evidence codes: IBA biological aspect of ancestor; IEA electronic annotation

Genes annotated directly (1):
- OTX1 (orthodenticle homeobox 1): involved in, IBA

Genes annotated directly: involved in, IEA (9):
- CTNNB1 (catenin beta 1)
- FOXB1 (forkhead box B1)
- KDM2B (lysine demethylase 2B)
- LRP6 (LDL receptor related protein 6)
- TAF1 (TATA-box binding protein associated factor 1)
- UQCRQ (ubiquinol-cytochrome c reductase complex III subunit VII)
- WNT1 (Wnt family member 1)
- WNT3A (Wnt family member 3A)
- WNT5A (Wnt family member 5A)

Further genes annotated to more specific terms (7):
FZD3, RAC1, LMX1A, WNT3, FZD6, WNT9B, WNT2
